Set: abnormality of subcutaneous fat tissue
Species: Homo sapiens
Database: Harmonizome dataset HPO Gene-Disease Associations
Link: http://compbio.charite.de/hpoweb/showterm?id=HP:0001001
Set type: phenotype
Association: gene-phenotype associations by mapping disease genes to disease phenotypes
Measurement: association by data aggregation

Genes (25):
- ERCC6 (ERCC excision repair 6, chromatin remodeling factor)
- MEN1 (menin 1)
- FBN1 (fibrillin 1)
- PHGDH (phosphoglycerate dehydrogenase)
- ERCC4 (ERCC excision repair 4, endonuclease catalytic subunit)
- PPP1R3A (protein phosphatase 1 regulatory subunit 3A)
- NAA10 (N-alpha-acetyltransferase 10, NatA catalytic subunit)
- RBM28 (RNA binding motif protein 28)
- ERCC2 (ERCC excision repair 2, TFIIH core complex helicase subunit)
- SLC2A2 (solute carrier family 2 member 2)
- PTEN (phosphatase and tensin homolog)
- ERCC3 (ERCC excision repair 3, TFIIH core complex helicase subunit)
- PSMB8 (proteasome 20S subunit beta 8)
- CAV1 (caveolin 1)
- FH (fumarate hydratase)
- LMNA (lamin A/C)
- PPARG (peroxisome proliferator activated receptor gamma)
- INSR (insulin receptor)
- SKI (SKI proto-oncogene)
- ZMPSTE24 (zinc metallopeptidase STE24)
- TGFB1 (transforming growth factor beta 1)
- ERCC8 (ERCC excision repair 8, CSA ubiquitin ligase complex subunit)
- PMM2 (phosphomannomutase 2)
- PTF1A (pancreas associated transcription factor 1a)
- GTF2H5 (general transcription factor IIH subunit 5)
